Organism: Homo sapiens
Source: Gene Ontology annotations
Aspect: cellular component
Evidence codes: IBA biological aspect of ancestor; IEA electronic annotation; ISS sequence or structural similarity; NAS non-traceable author statement

Genes annotated directly (15):
- CFAP119 (cilia and flagella associated protein 119): part of, IEA
- CFAP206 (cilia and flagella associated protein 206): part of, NAS PMID:36417862; ISS
- CYB5D1 (cytochrome b5 domain containing 1): part of, NAS PMID:36417862
- DNAJB13 (DnaJ heat shock protein family (Hsp40) member B13): part of, NAS PMID:36417862; ISS; IEA
- DYDC1 (DPY30 domain containing 1): part of, NAS PMID:36417862; ISS; IBA
- DYNLL2 (dynein light chain LC8-type 2): part of, NAS PMID:36417862
- IQUB (IQ motif and ubiquitin domain containing): part of, NAS PMID:36417862; ISS; IEA
- NME5 (NME/NM23 family member 5): part of, NAS PMID:36417862; ISS; IEA
- ROPN1L (rhophilin associated tail protein 1 like): part of, NAS PMID:36417862; ISS; IEA
- RSPH1: part of, NAS PMID:36417862; IEA
- RSPH14: part of, NAS PMID:36417862; ISS; IEA
- RSPH3: part of, NAS PMID:36417862
- RSPH4A: part of, IEA; ISS
- RSPH6A: part of, NAS PMID:36417862; IEA
- RSPH9: part of, NAS PMID:36417862; IEA

Further genes annotated to more specific terms (3):
CFAP251, CFAP61, CFAP91

GO term: radial spoke
Protein complex that links the outer microtubule doublet of a 9+2 type ciliary or flagellar axoneme with the sheath that surrounds the central pair of microtubules. Composed of a stalk that attaches to each doublet microtubule and a globular structure (spoke head) that projects toward the central pair of microtubules.
Identifier: GO:0001534
Parent terms: is a protein-containing complex; part of axoneme
Child terms with annotated genes: radial spoke head (5); radial spoke stalk (3); radial spoke 1 (3); radial spoke 2 (1); radial spoke 3 (3)
